Rest (RE1-silencing transcription factor) (part 2 of 4)
Mus musculus, UniBind robust binding sites

Method: ChIP-seq peaks with a well-placed motif match, within 1000 bases of a transcription start site; from most of the collection's experiments

Genes with a site, most supported first, continued:
Cbll1 Sypl1 4933406C10Rik Dock4 Zfp277 Pnpla8 Gm47096 G2e3 Hectd1 Dtd2 ENSMUSG00000064663 Pnn Arf6 ENSMUSG00000052673 Sos2 Sav1 Psma3 Trmt5 Slc38a6 Kcnh5 Ppp2r5e Zbtb25 Max Rdh11 Dcaf5
Exd2 Srsf5 ENSMUSG00000112880 Dcaf4 Zfyve1 Rbm25 Psen1 Riox1 Gm26571 Ylpm1 Jdp2 Gm47863 Irf2bpl Gstz1 Pomt2 Adck1 Gm5655 Nrde2 Ppp4r3a D130020L05Rik Golga5 Ubr7 Gm20604 Gon7 Gm28051
ENSMUSG00000021101 Ppp2r5c Tecpr2 Cinp Siva1 Brf1 Tex22 Mtr Tbce Zkscan8 H4c12 H2ac15 H2bc15 ENSMUSG00000105580 H1f5 H2bc12 H2ac12 ENSMUSG00000104608 H4c8 Gm11335 Wrnip1 Gm47732 Txndc5 ENSMUSG00000114638 Slc35b3
ENSMUSG00000096932 Gfod1 Jarid2 Nup153 Dek ENSMUSG00000114681 Iars1 Secisbp2 Nfil3 Sptlc1 Tspan17 Mxd3 Fam193b ENSMUSG00000098732 Hnrnpa0 Hnrnpk Rmi1 Naa35 ENSMUSG00000102282 Zfp874b Zfp729b Zfp738 Med10 Mrpl36 Clptm1l
Trip13 Brd9 Cep72 Erap1 Cetn3 ENSMUSG00000097793 Zfyve16 Mtx3 Hmgcr Fcho2 Smn1 Pik3r1 Kif2a 3830408C21Rik Ccno Esm1 Arl15 Zbtb35 Atxn7 Thoc7 Gm47794 Ngly1 Top2b Rpl15 Nkiras1
Ndst2 Kat6b Dennd6a Nt5dc2 Capn7 Ankrd28 Dph3 Oxnad1 Ercc6 Ccser2 Ghitm Txndc16 Gpr137c Gnpnat1 Cnih1 Gm48933 Cgrrf1 ENSMUSG00000061510 Tmem260 Ap5m1 Exoc5 Naa30 Mrpl52 Lrp10 ENSMUSG00000115767
Dcaf11 ENSMUSG00000053588 Psme1 Tinf2 Gm49067 Ska3 Mrpl57 Rnaseh2b Fdft1 Kif13b Zfp395 Trim35 1700001G11Rik Dpysl2 Gm5464 Rhobtb2 Nudt18 Cog3 Tsc22d1 Bora Mzt1 Mycbp2 Ndfip2 Ubac2 ENSMUSG00000102112
Ggact 4930594M22Rik Rimoc1 Gm2093 Oxct1 ENSMUSG00000087221 Gm16077 Rictor Dnajc21 Drosha 6030458C11Rik Ankrd33b Gm49300 Cct5 Atpsckmt Cpq Rnf19a Ubr5 Gm49312 Slc25a32 Dcaf13 Eif3h 9130401M01Rik Fam91a1 Washc5
Nsmce2 Cyrib Phf20l1 Ptk2 Gm49066 Ptp4a3 Them6 Zfp41 Zfp623 Hgh1 Tonsl Ppp1r16a Lrrc14 Recql4 Zfp251 Gga1 Polr2f 1700088E04Rik Rps19bp1 Adsl Ep300 ENSMUSG00000080527 Srebf2 Smdt1 Ndufa6
Gm20324 Pacsin2 Ttll12 Trmu Gm49548 Brd1 Creld2 Alg12 Tubgcp6 Sbf1 Chkb ENSMUSG00000079242 Gm44502 Gxylt1 Zcrb1 Pphln1 Prickle1 Pus7l Irak4 Kansl2 Gm17349 ENSMUSG00000115938 Atf1 Csrnp2 Dazap2
ENSMUSG00000097093 Slc4a8 Atg101 Zfp740 Slc61a1 Sp1 Prr13 Tarbp2 Dnaja3 Anks3 Dnaaf8 Glyr1 Ubn1 Pmm2 Tmem186 Hapstr1 Nubp1 Dexi Clec16a Rmi2 Snx29 Marf1 Nde1 Prkdc Mcm4
Dnm1l Mapk1 Sdf2l1 Ube2l3 Thap7 Gm49785 AA914427 Slc25a1 Dgcr6 Yeats2 Dvl3 Gm16618 Alg3 Eef1akmt4 Eef1ece2 Psmd2 Eif4g1 Magef1 1300002E11Rik Senp2 Eif4a2 Acap2 Ppp1r2 Senp5 Pigx
Cep19 Ubxn7 Iqcg Rpl35a Lmln Heg1 Parp9 Dtx3l ENSMUSG00000086324 Lrrc58 Gsk3b Adprh ENSMUSG00000097576 Poglut1 Tmem39a Slc9c1 Gm6903 Cblb Trmt10c Tfg Tbc1d23 4930453N24Rik Gbe1 D16Ertd472e Gabpa
Atp5pf Cct8 B130034C11Rik Tiam1 Mis18a Ifnar2 Ifnar1 Son Gart Dyrk1a Get1 A630089N07Rik Mpc1 Map3k4 4732491K20Rik Psmb1 Prdm9 Tnfrsf12a ENSMUSG00000117488 Eci1 Mlst8 Spsb3 Nubp2 Ift140 Cramp1
Telo2 Clcn7 Lmf1 Wdr24 Mcrip2 Fam234a Dusp1 Ggnbp1 Bak1 Lemd2 Rps10 ENSMUSG00000087387 Gm49804 Def6 ENSMUSG00000002250 Stk38 Rnf8 ENSMUSG00000098374 ENSMUSG00000117376 Pknox1 ENSMUSG00000093323 Hsf2bp Rrp1b Cyp4f41-ps Zfp472
Angptl4 Cd320 Gm19412 Neu1 Vars1 Abhd16a Vars2 Nrm Mrps18b Ppp1r10 Abcf1 ENSMUSG00000073405 BC023719 Cd2ap Aars2 Nfkbie Slc35b2 Polh Xpo5 Polr1c Yipf3 Lrrc73 Mrpl2 Klc4 Cnpy3
Nfya Oard1 Mocs1 Gm20540 Sh3gl1 Hdgfl2 Mydgf Fem1a Dus3l Ppp4r1 ENSMUSG00000117069 ENSMUSG00000073374 Myl12a Gm49909 Lpin2 Spast Srsf7 Ttc39d Dhx57 Morn2 Lrpprc Socs5 Mir1893 Gm28529 Wac
ENSMUSG00000117505 Usp14 Mib1 Rbbp8 Gm50069 Riok3 Npc1 Osbpl1a Taf4b Trappc8 Rnf138 Mapre2 Galnt1 Ammecr1l Sft2d3 Iws1 Map3k2 Stard4 Fam13b Brd8 Kif20a Kdm3b Slc35a4 Apbb3 Hars1
Hars2 Taf7 Pcdhgc3 Fchsd1 Nr3c1 Tcerg1 Fem1c Tnfaip8 Isoc1 Rbm22 Rps14 Slc26a2 Fech Lman1 Chmp1b Gm50169 Afg3l2 Tcf4 Poli Smad4 Elac1 Me2 Dym Pias2 Haus1
Atp5f1a Epg5 Atp9b Ppp6r3 Dpp3 Sart1 ENSMUSG00000117959 Rnaseh2c Cdc42ep2 Ehd1 Gm14963 Men1 Otub1 Rcor2 Spindoc ENSMUSG00000099923 Rtn3 Slc3a2 Hnrnpul2 Fth1 Fen1 Tmem258 Myrf Tmem216 Tmem138
Cyb561a3 Prpf19 Dtx4 Fam111a Carnmt1 D030056L22Rik Apba1 Fxn Zng1 Plpp6 Spata6l Ak3 Ric1 A930007I19Rik Lipa Kif20b Tnks2 Btaf1 Slc35g1 Aldh18a1 Tctn3 Entpd1 Tm9sf3 Arhgap19 Mms19
Got1 Mrpl43 Twnk Btrc ENSMUSG00000114673 Fbxw4 Npm3 Gm15491 Nolc1 Pitx3 Wbp1l Taf5 Slk Dusp5 Gm50394 Shoc2 Bbip1 Gpam ENSMUSG00000118099 Pdzd8 Rab11fip2 ENSMUSG00000091378 Nanos1 Prdx3 Grk5
Nmt2 Dclre1c Cdnf Msantd7 Hspa14 Fam107b Frmd4a Nudt5 Cdc123 Sec61a2 ENSMUSG00000085818 Usp6nl ENSMUSG00000118578 Atp5f1c Kin Rbm17 Mindy3 Mir7655 4930426L09Rik Pip4k2a Zmynd19 Dph7 Pnpla7 Nsmf ENSMUSG00000092845
C8g Fbxw5 Edf1 Notch1 Rexo4 Gtf3c5 Ntng2 6530402F18Rik Med27 Cercam Odf2 Dync2i2 Spout1 Lrrc8a ENSMUSG00000100747 Tor1a Nup214 Uck1 Swi5 Golga2 Ciz1 Bbln Ptges2 Naif1 Fpgs
Stxbp1 ENSMUSG00000085397 Zbtb34 Psmd5 Rab14 Gsn Or1b1 Strbp Psmb7 Golga1 Qtman Orc4 Mbd5 Fmnl2 Arl6ip6 Prpf40a Ttc21b Ppig Dcaf17 Mettl8 Agps Plekha3 Sestd1 Itga4 Zc3h15
Fnbp4 Kbtbd4 Ndufs3 Slc39a13 Arfgap2 Ckap5 Harbi1 Atg13 Phf21a Hsd17b12 Gm10801 Commd9 Hipk3 Elp4 Immp1l Arl14ep Lpcat4 Ivd Vps18 Oip5os1 Vps39 Cdan1 Ctdspl2 Mageb3 B2m
Secisbp2l Dtwd1 Fam227b Sppl2a Bcl2l11 Vps16 Pced1a Ptpra Ubox5 Fastkd5 Atrn ENSMUSG00000085566 Adissp ENSMUSG00000087405 Tmem230 Ism1 ENSMUSG00000085071 Kat14 Pet117 Zfp1001 Entpd6 Abhd12 Eif2s2 Itch Acss2
Trpc4ap Dlgap4 4930405A21Rik Rbl1 Tti1 Rprd1b Sack1d Serinc3 0610039K10Rik Stk4 Ube2c ENSMUSG00000086453 Acot8 Zswim3 Zfp335 Slc35h1 Ncoa3 Gm11464 Ptpn1 Adnp Mocs3 Dpm1 ENSMUSG00000093752 Npepl1 Taf4
4921531C22Rik Lsm14b Osbpl2 Lama5 Ogfr Dido1 Gm14342 Arfgap1 Tpd52l2 Dnajc5 Samd10 Prpf6 Pex2 Mrps28 Pag1 Fabp5 Mtfr1 ENSMUSG00000048106 Gm43672 Mynn Sec62 ENSMUSG00000097786 Zfp639 Atp11b Anxa5
1810062G17Rik Mir7009 Elf2 Foxo1 Gm20402 Serp1 Eif2a Miso1 Ccnl1 Gm37305 Trim59 Serpini1 Pdcd10 Etfdh 4930579G24Rik Plrg1 Tmem131l ENSMUSG00000074513 Tmem154 Rps3a1 Gm37933 Lrba Hdgf Pmf1 Ubqln4
Arhgef2 Ash1l Dap3 Clk2 Scamp3 Mtx1 Dennd4b Gatad2b Chtop S100a13 S100a1 S100a6 Mrpl9 Oaz3 Psmd4 Cdc42se1 Mllt11 Plekho1 Sf3b4 ENSMUSG00000097204 Bola1 H2bc21 H2ac20 Polr3gl Chd1l
Gm43075 Prkab2 Trim33 Dclre1b Ap4b1 Gm43064 Rsbn1 St7l Capza1 Stxbp3 Cdc14a Alg14 Abcd3 Larp7 Zgrf1 Fam241a Papss1 Manba Mir1956 Rap1gds1 Znhit6 Zzz3 Rps20 Gm24016 Plag1
Chchd7 Rab2a Asph ENSMUSG00000092724 Plekhf2 Dpy19l4 Otud6b Usp45 Pnisr Coq3 Fbxl4 Mms22l Ndufaf4 Manea Pnrc1 Smim8 C9orf72 ENSMUSG00000084828 Tzmp1 Smu1 Nfx1 Nol6 Pigo Or13c7 Gne
Pax5 Zcchc7 Grhpr Shb Ncbp1 Tstd2 Anp32b Tgfbr1 Txn1 Ugcg Alad Pole3 4933430I17Rik Tle1 C630043F03Rik Psip1 Rps6 Plaa Usp1 Oma1 Ssbp3 Mrpl37 Tmem59 Tceanc2 Ndc1
Zyg11b Cc2d1b Gm12743 Osbpl9 Rnf11 Mknk1 Lrrc41 Uqcrh Nasp Eri3 Atp6v0b Elovl1 Gm37817 Ppih Zfp69 Col9a2 Trit1 Ppie Pabpc4 Mtf1 Gnl2 Meaf6 Gm12932 Eva1b Rnf19b
Marcksl1 Txlna Pum1 Srsf4 Ythdf2 Rcc1 Phactr4 Med18 Sesn2 Gm12981 Xkr8 Ahdc1 Tmem222 Pigv Ubxn11 Sh3bgrl3 Cep85 Pdik1l Stmn1 ENSMUSG00000092812 Tmem50a Rsrp1 Gale Luzp1 Ephb2
Eif4g3 Kif17 Pink1 ENSMUSG00000098364 Otud3 Micos10 Mrto4 Emc1 Ubr4 Iffo2 Fbxo42 Efhd2 Gm29367 Aadacl4 Zfp933 Plod1 Mad2l2 Exosc10 Kif1b Lzic Nmnat1 Pik3cd Eno1 Park7 Pank4
Gnb1 Dvl1 Sdf4 B3galt6 Agrn Noc2l Krit1 Ankib1 Sri Pus7 Abcb8 Slc4a2 Tmub1 ENSMUSG00000105858 Rheb Kmt2c Insig1 Gm26608 Dnajb6 ENSMUSG00000053121 Tmem214 Abhd1 Nsd2 Mxd4 Fam193a
Slc2a9 Ncapg 1600023N17Rik ENSMUSG00000029089 Sepsecs Gm43837 Smim14 Gm43552 ENSMUSG00000107195 Tmem33 Gm40314 Atp8a1 Gm5108 Atp10d Tec Ociad1 Scfd2 Srd5a3 Clock Srp72 Utp3 Gm9958 Ankrd17 Sec31a Lrrc8b
Zfp644 Gm28039 Cdc7 Gm43592 Dipk1a Mtf2 Dgkq Pgam5 Pole Pxmp2 Pus1 Ttc28 1700069L16Rik Sart3 Tchp Ankrd13a 4930515G01Rik Rab35 1110006O24Rik Suds3 ENSMUSG00000086047 Pebp1 Rbm19 Plbd2 Adam1a
Gm42878 Vps29 Rad9b Rnf34 Kdm2b Vps33a Clip1 Gm43797 Gm42651 Kntc1 Rsrc2 Pitpnm2 Sbno1 ENSMUSG00000099144 Gm43474 Rabgef1 Rcc1l B230377A18Rik Baz1b Pom121 Hip1 Por Prkrip1 Mospd3 ENSMUSG00000105408
Agfg2 Trappc14 6330418K02Rik Zfp68 Gm42815 Eif3b Rnf216 Kdelr2 Gm20635 Cyth3 Ptcd1 Cpsf4 Rnf6 Lnx2 Polr1d Slc7a1 Ubl3 Slc25a13 Mios Rpa3 Umad1 Gm45062 Tmem106b Pot1a Gcc1
Smo Zc3hc1 Lrguk Slc35b4 Nup205 Creb3l2 Zc3hav1l Fmc1 Agk Tpk1 Cul1 ENSMUSG00000052241 Ezh2 Rny1 Zfp398 Zfp212 Zfp777 Osbpl3 Hnrnpa2b1 Avl9 Ccser1 ENSMUSG00000097924 Mad2l1 Serbp1 Eif2ak3
Thnsl2 Usp39 Gm45051 Aup1 Htra2 Pcgf1 Mogs B230319C09Rik Nagk Dusp11 4930553P18Rik Aak1 2610306M01Rik Rab43 ENSMUSG00000108010 Tpra1 Txnrd3 Suclg2 Arl8b Gt(ROSA)26Sor Irak2 Atg7 Tsen2 Plxnd1 Zfp637
Gm43863 Bms1 Erc1 Atp6v1e1 Pex26 M6pr Lpcat3 Cops7a Chd4 Mir7045 Nop2 Itfg2 Crebl2 Wbp11 Arhgdib Etnk1 Itpr2 Ergic2 4732416N19Rik ENSMUSG00000085355 Tsen34 Mboat7 Leng8 D030047H15Rik Rdh13
Il11 Zfp865 Zfp667 Zfp28 Gm16306 Smim17 Zfp329 Zfp446 Lig1 Zswim9 Napa Kptn Sae1 Arhgap35 Calm3 Ppp5c Six5 Opa3 Ercc1 Gemin7 Clasrp Zfp94 Rps19 Arhgef1 Hnrnpul1
Snrpa Actmap Prx ENSMUSG00000087371 Timm50 Pak4 Ech1 Zfp74 ENSMUSG00000063623 Capns1 Lin37 Tmem147 Tmem147os Lsm14a ENSMUSG00000108732 Rgs9bp Pdcd5 Ccne1 Gm44573 Atf5 Nup62 Ap2a1 Gm45713 Flt3l Cyth2
Gm45444 Zdhhc13 Fancf Gas2 Klf13 Mphosph10 Mcee Nsmce3 Tars3 Chsy1 Lrrc28 Mrps11 Mrpl46 Mfge8 Abhd2 Wdr73 Zfp592 Gm44899 Ramac ENSMUSG00000109383 Stard5 Gm16638 Abhd17c ENSMUSG00000097016 Tmem126b
Nars2 C230038L03Rik Clns1a Rsf1os2 Dgat2 Rnf169 Lipt2 Pgap2 Usp47 Rras2 Arl6ip1 Knop1 Iqck Eef2k Scnn1g Ubfd1 Ears2 Prkcb Rbbp6 ENSMUSG00000108452 Tnrc6a Il4ra Sh2b1 Coro1a Ypel3
ENSMUSG00000055323 Ino80e Hirip3 Prrt2 Maz Rnf40 Cfap119 Setd1a Kat8 Pstk Eef1akmt2 Uros Bccip Ptpre Glrx3 Ppp2r2d Mapk1ip1 Mtg1 Ptdss2 Tmem80 Deaf1 Rplp2 Pnpla2 Tollip Insr
Mcoln1 Ccl25 Elavl1 Irs2 Cars2 Ing1 Arhgef7 Tfdp1 Cdc16 Vdac3 Kat6a Nsd3 Zfp703 Adrb3 ENSMUSG00000109674 Gtf2e2 ENSMUSG00000049476 Saraf Pdlim3 Slc25a4 Irf2 Gm16675 Dctd Galnt7 ENSMUSG00000110289
Hpf1 Gm16179 Cbr4 Tma16 Pbx4 Tssk6 Yjefn3 Armc6 Sugp2 Cope Ddx49 Uba52 Lsm4 Rab3a Rpl18a Myo9b Haus8 Ocel1 Bst2 Pgls Zfp617 Rab8a Gm16091 Slc35e1 ENSMUSG00000097000
Large1 Slc10a7 Rbmxl1 Otud4 Ndufb7 Tecr Ddx39a Asf1b Gm10644 Prkaca Mir8111 C330011M18Rik Dcaf15 Podnl1 Mri1 Nacc1 Gadd45gip1 Hook2 Trir Dhps Itfg1 Phkb Lonp2 Rbl2 Crnde
Nudt21 Ogfod1 Nup93 ENSMUSG00000097194 Ciapin1 Coq9 Setd6 Dync1li2 ENSMUSG00000110630 Nae1 Ca7 Tradd Fbxl8 Tmem208 Fbxl9 Ctcf Agrp Gm5914 Gfod2 Cenpt Nutf2 ENSMUSG00000110586 Edc4 Pla2g15 Slc7a6
Utp4 Chtf8 Derpc Sntb2 Terf2 Mir7075 Nob1 Psmd7 Zfp821 Exosc6 ENSMUSG00000084808 Glg1 Rfwd3 Znrf1 Tmem170 Cmc2 Cenpn Mlycd Cotl1 Usp10 ENSMUSG00000092329 1700016A09Rik Mvd Rpl13 ENSMUSG00000064450
Tcf25 Afg3l1 Taf5l Egln1 Irf2bp2 Rbm34 Gm10719 Mtmr2 Cep57 Fam76b Med17 Zfp846 S1pr2 Fdx2 Gm49373 Atg4d Tmed1 Smarca4 Epor Pigyl Zfp809 4930517E14Rik Gm31871 Ets1 Cdon
Spa17 Gm20953 Gramd1b Hspa8 Sc5d Usp2 Ddx6 Tmem25 Gm48702 Ube4a Sidt2 Zw10 ENSMUSG00000105991 Pts Gm47077 Fdxacb1 Cfap68 Sik2 Ddx10 Slc35f2 Idh3a Scaper Gm7435 Rcn2 Snx33
Cox5a Csk Arih1 Pias1 Map2k5 Tipin Rab11a Dennd4a Hacd3 Dpp8 Trip4 Lactb Rora Gtf2a2 Polr2m Tcf12 Rfx7 Elovl5 Eef1a1 Senp6 Rwdd2a Pgm3 Cyb5r4 Tmed3 Atr
1700065D16Rik ENSMUSG00000097777 Tfdp2 Pik3cb Pccb Msl2 Gm37563 Atp2c1 Rpl29 Acy1 Manf ENSMUSG00000090207 Tmem115 Nprl2 Cyb561d2 Inka1 Dag1 Rhoa Tcta Gpx1 Usp4 Wdr6 Slc25a20 Gm23034 Nckipsd
Slc26a6 Elp6 Mlh1 Epm2aip1 Wdr48 Gm2449 Csrnp1 Rpsa Gm24044 Eif1b D830035M03Rik Zfp445 Ccdc22 Gm36995 Uba1 Pgrmc1 Ndufa1 Rnf113a1 Mmgt1 Idh3g Ssr4 Efnb1 Ogt Chic1 Gnl3l
Lypla1 Gm37988 Mybl1 Vcpip1 Gm39590 Cops5 Arfgef1 Rdh10 Tmem70 Sdhaf4 ENSMUSG00000102495 Ptpn18 Arhgef4 Smim39 Uggt1 Unc50 Coa5 Tsga10 Gm26805 Mrpl30 Mitd1 Aff3 ENSMUSG00000041878 Poglut2 Bivm
Gm17767 Stat1 Nemp2 Hibch Gtf3c3 Casp8 Bmpr2 Creb1 Rpe Kansl1l Lancl1 Bard1 ENSMUSG00000093843 Smarcal1 Tmbim1 Cnot9 Usp37 Zfp142 Bcs1l Zfand2b Agfg1 ENSMUSG00000093782 Mir8096 Gigyf2 Cops8
Ube2f Ilkap Ift54 Hdac4 Ndufa10 Gpc1 Ankmy1 Septin2 Sept2 Stk25 Gm28536 Ing5 Fam174a St8sia4 Macir Gm53038 Bcl2 Clasp1 Rnu4atac ENSMUSG00000107722 Insig2 Gm37174 Ccdc93 Actr3 Slc35f5
Mgat5 Fam72a Ppp1r15b Gm26616 Zbed6 Zc3h11a Btg2 Rabif Ppp1r12b Camsap2 Cdc73 Rgl1 Smg7 Mr1 Xpr1 Acbd6 ENSMUSG00000049881 Rasal2 Cenpl Dars2 Prdx6 Pigc Gm38304 Vamp4 Scyl3
Mettl18 Firrm Gm32569 Tiprl Rcsd1 ENSMUSG00000102363 Gm37856 Pou2f1 Gm26665 Pogk Usp21 Usf1 Cox20 ENSMUSG00000086350 Tfb2m Cnst Pycr2 Wdr26 Lbr Srp9 Disp1 Mia3 Iars2 Gm37785 Cenpf
ENSMUSG00000097416 Gm10516 Gm37055 Mtrf1l Rgs17 Ulbp1 Reps1 Ccdc28a ENSMUSG00000096977 Map3k5 Myb Rnf146 Gm30698 Hint3 Hey2 Nt5dc1 Hdac2 Mfsd4b3-ps Mical1 Afg1l Snx3 Cep85l Gm47641 Serinc1 Micu1
Anapc16 Ascc1 Tysnd1 Hk1 Hk1os Kifbp ENSMUSG00000105203 Ddx50 Dnajc12 Ube2d1 Specc1l Mif Smarcb1 Chchd10 Mcm3ap Ybey Lss Pcbp3 Pofut2 Gm10941 Sumo3 Gm49325 Ube2g2 Trappc10 Pdxk
Tpgs1 Med16 ENSMUSG00000095023 Gpx4 Atp5f1d Gamt Dazap1 Adat3 Scamp4 Gng7 Zbtb7a Apba3 Mrpl54 Zfp873 Zfp938 Tdg Hcfc2 Nopchap1 Cry1 1810014B01Rik Gnptab Gas2l3 Bltp3b Ikbip Apaf1
Slc25a3 Nedd1 Usp44 Nr2c1 Socs2 5730420D15Rik Nudt4 Cep290 Tmtc3 Bbs10 Tmem19 Thap2 Zfc3h1 Mdm2 Rassf3 Mirlet7i ENSMUSG00000112237 Dctn2 Ddit3 ENSMUSG00000092384 LOC139637967 Nab2 Zbtb39 Pan2 Cs
Coq10a Myl6 Esyt1 Rab5b Patz1 Gm12592 Morc2a Tug1 4921536K21Rik Dusp18 Sf3a1 Ccdc157 Lif Nf2 Nipsnap1 Znrf3 Ccm2 Hus1 Etaa1 ENSMUSG00000086468 Vps54 B3gnt2 ENSMUSG00000092626 Papolg ENSMUSG00000084769
Ccdc88a Psme4 Pank3 Mat2b Clint1 Cyfip2 Rack1 Gm25296 Mgat1 Mapk9 Mgat4b Hnrnph1 Zcchc10 Aff4 Slc22a5 Hint1 Tnip1 Ccdc69 Mfap3 Fam114a2 Sap30l 2010001A14Rik Larp1 Trim11 2310058D17Rik
Guk1 Med9 Med9os Mief2 Aldh3a2 B9d1 ENSMUSG00000060808 Ulk2 Ncor1 Snord49b Snord49a 2410006H16Rik Elac2 Stx8 Cfap52 Myh10 Ndel1 Pfas ENSMUSG00000072809 Rnf227 Sat2 Acap1 2810408A11Rik Neurl4 Ctdnep1
Elp5 ENSMUSG00000105100 Mink1 Pfn1 Camta2 Ube2g1 Ctns Shpk Cluh Tsr1 Crk Ywhae Rflnb Timm22 Abr Nsrp1 Mir423 Taok1 Nufip2 Spag5 Sarm1 Suz12 Rnf135 5730455P16Rik Zfp207
Fndc8 Ap2b1 Heatr6 Ints2 Rnft1 Ppm1e Dynll2 Coil Dgke Nme2 Luc7l3 Ankrd40 Pdk2 Zfp652 Zfp652os Sp2 Mrpl10 Lrrc46 Npepps Gm11592 Mrpl45 Fbxl20 Stard3 1700003D09Rik Pgap3
Rapgefl1 Cdc6 Smarce1 Nt5c3b Dnajc7 Rab5c Ghdc Cavin1 Becn1 Aarsd1 Ifi35 Eftud2 Dnaaf19 Tanc2 Taco1 ENSMUSG00000085255 Polg2 Smurf2 1810010H24Rik Bptf Wipi1 Prkar1a Map2k6 Fads6 Hid1
Cdr2l Nt5c Jpt1 Nup85 Mif4gd Trim47 Fbf1 Snhg20 ENSMUSG00000088529 Mir6516 Tmc6 Birc5 Cbx8 Baiap2 Gm11767 ENSMUSG00000043993 0610009L18Rik Actg1 Faap100 Oxld1 Ccdc137 ENSMUSG00000086929 Mafg Dcxr Dus1l
Ccdc57 Csnk1d Narf Foxk2 Asxl2 1110002L01Rik Dnajc27 Rhob Laptm4a Ddx1 E2f6 Pdia6 Adam17 Gm49586 Klf11 Rrm2 Id2 Adi1 Trappc12 Bcap29 Polr1f Snx13 Tspan13 Bzw2 Ankmy2
Arhgap5 Psma6 Mipol1 Prps1l3 Fbxo33 Fancm Gm47870 Rps29 ENSMUSG00000099021 ENSMUSG00000105788 ENSMUSG00000106279 Klhdc2 Nin Tmx1 Actr10 Ppm1a Six4 Prkch Atp6v1d Eif2s1 Vti1b Zfp36l1 Erh Slc39a9 Susd6
Gm47941 Map3k9 ENSMUSG00000113303 Pcnx1 Sipa1l1 Gm48242 Fam161b Coq6 Abcd4 Acyp1 Fos Esrrb Vash1 Slirp ENSMUSG00000079036 Gtf2a1 Dicer1 Vrk1 Slc25a29 Mir345 Gm26912 Ankrd9 Rcor1 Clba1 Cdca4
Jag2 9230104M06Rik Pacs2 Tedc1 Dync2i1 Cdca7l Sp4 Gdi2 Pitrm1 Idi1 Gm48574 Gtpbp4 Lgals8 Ggps1 Arid4b Rala ENSMUSG00000113528 H4c11 H4c6 H3c6 H2bc7 H2ac7 ENSMUSG00000105924 H4c4 Gmnn
Cdkal1 Exoc2 ENSMUSG00000056257 Gmds ENSMUSG00000113965 Serpinb6a Psmg4 Gm48703 Ssr1 Riok1 Cage1 Snrnp48 ENSMUSG00000114723 Smim13 Dtnbp1 ENSMUSG00000097375 Fam120a Fgd3 Gadd45g Auh Cltb Faf2 Gprin1 Rab24 Ddx41
ENSMUSG00000114633 Tmed9 Txndc15 Zfp367 Gm47513 ENSMUSG00000110393 Ptdss1 Mterf3 Zfp58 Zfp729a ENSMUSG00000114923 Zfp493 Fastkd3 Mtrr Srd5a1 Nsun2 Ndufs6 Sdha Ccdc127 Arrdc3 ENSMUSG00000089827 Ccnh Cox7c Tmem167 Xrcc4
Ssbp2 Serinc5 Homer1 Jmy F2r Gfm2 Nsa2 Srek1 Erbin Adamts6 Zswim6 Gpbp1 Mier3 Il6st Gzma Pelo Gm10734 Mrps30 ENSMUSG00000097411 Paip1 Hmgcs1 ENSMUSG00000072723 Gm26661 Fhit Gm48163
Rtraf Saysd1 Ppp3cb 1810062O18Rik Pofut4 Vdac2 Polr3a Anxa11 Arf4 ENSMUSG00000090861 Ccdc66 Selenok Sfmbt1 Glt8d1 Spcs1 Pbrm1 Gnl3 Wapl ENSMUSG00000115007 Ero1a Cdkn3 Fbxo34 Armh4 Hnrnpc Supt16
ENSMUSG00000097533 Tox4 Rab2b Dad1 Prmt5 Ppp1r3e Ngdn Ipo4 Gmpr2 Nedd8 Dhrs1 Nop9 Gjb2 Sap18 Mir3077 Ebpl Spryd7 Dleu2 ENSMUSG00000102151 Elp3 Esco2 Ccdc25 Bnip3l Ppp2r2a Chmp7
ENSMUSG00000114446 9930012K11Rik Ppp3cc Polr3d Mir320 Rcbtb2 Itm2b Gtf2f2 Epsti1 Rgcc Sugt1 Pibf1 Dis3 Uchl3 Fbxl3 Obi1 Rbm26 Gpr180 Mbnl2 Dock9 Clybl Rpl37 Wdr70 Nipbl Nadk2
Lmbrd2 Skp2 Tars1 Gm5468 Zfp622 Otulinl Dap Rpl30 ENSMUSG00000115685 Rida Pop1 Ankrd46 Ncald Azin1 Gm49077 Lrp12 Eny2 Nudcd1 Rnf139 Gm49356 Mtss1 Sqle Chrac1 Ly6e Top1mt
Pycr3 Zfp707 Puf60 Mroh1 Fbxl6 Slc52a2 Vps28 Slc33a2 1110038F14Rik Sh3bp1 Gm49510 ENSMUSG00000084864 Pdxp H1f0 Gm49544 Micall1 Maff Cbx6 Npcd Cbx7 Tnrc6b Sgsm3 Tef Aco2 Phf5a
Snu13 Cenpm Cyb5r3 Gm49463 Gramd4 Pim3 Selenoo Dennd6b Slc2a13 Ano6 ENSMUSG00000097643 Arid2 Slc38a1 Gm49437 ENSMUSG00000116506 Lmbr1l Troap Gm34284 Fmnl3 Nckap5l Smarcd1 Cers5 Tmt1a Gm49499 Eif4b
Soat2 Myg1 Aaas Gm36246 Cbx5 Trap1 Crebbp Tfap4 Ubald1 ENSMUSG00000008658 Carhsp1 Usp7 Zc3h7a Rsl1d1 2610020C07Rik Cpped1 Ercc4 Parn Mpv17l Pdxdc1 Cep20 Ppm1f Ypel1 Klhl22 Ess2
Gnb1l Rtl10 Cdc45 Ufd1 Hira Mrpl40 Klhl24 Polr2h Tmem41a Etv5 Fam43a Gm15729 Zfp148 1700007L15Rik Umps Gm15829 Sec22a Kpna1 Naa50 Rmp64 Cip2a Dzip3 Alcam Nfkbiz Nxpe3
Cep97 Cmss1 Cpox Nsun3 Btg3 Urb1 Paxbp1 4931406G06Rik Setd4 Dop1b Vps26c Brwd1 ENSMUSG00000117289 Hmgn1 Zbtb21 Dynlt1a Acat2 Sod2 Afdn Phf10 Zfp160 Zfp760 Zfp40 Zfp13 Pkmyt1
Srrm2 Kctd5 Rnps1 D330041H03Rik Tbl3 Ndufb10 Nme3 Uqcc4 Ciao3 Fbxl16 Phf1 Itpr3 Smim29 ENSMUSG00000116884 Bltp3a Srpk1 Brpf3 Gm49864 Mdga1 Gm50017 Zfand3 Gm50019 Zfp81 Marchf2 Kifc1
Hsd17b8 Gm20496 Tnxb Dxo Whr1 1110038B12Rik Gm25744 Lsm2 ENSMUSG00000073415 Tnf Tubb5 Mir1894 H2-T3 ENSMUSG00000092457 Gm20545 Trim26 ENSMUSG00000106106 Mrps18a Zfp318 Rrp36 Mea1 Klhdc3 Rpl7l1 Trerf1 Ccnd3
Tomm6 Tomm6os Tfeb Plcl2 Tbc1d5 Chaf1a Ubxn6 Uhrf1 Ptprs Safb2 Safb Rpl36 Mllt1 Khsrp Gpr108 Trip10 Ralbp1 Ypel5 Ehd3 Xdh Dpy30 Eif2ak2 Thada Msh2 Foxn2
Crem Gm6225 Cul2 Bambi Svil Zfp438 ENSMUSG00000063087 Esco1 Ss18 Kctd1 Rnf125 Garem1 Zfp35 Zfp24 Rprd1a Reep5 Cdc23 Etf1 Matr3 Ube2d2a Cxxc5 Pura Ndufa2 Ik Wdr55
Diaph1 Dcp2 Trim36 Pggt1b Tmed7 Eif1a Srfbp1 Snx2 Phax Aldh7a1 Ppargc1b Pcyox1l Adrb2 Gm9949 Napg Malt1 Mapk4 Gm9925 Smad7 Gm20544 Smad2 Hdhd2 Nfatc1 Zfp407 Mrpl21
Ighmbp2 Cpt1a ENSMUSG00000024869 Gm16312 Nudt8 4833408A19Rik Tbc1d10c Ppp1ca Gm50251 Kdm2a Lrfn4 Rce1 Rbm4 Rbm14 Gm21992 Mrpl11 Klc2 ENSMUSG00000117710 Pacs1 Ccdc85b Cfl1 Ap5b1 Kat5 Rela Map3k11
Pcnx3 Znhit2 Cdca5 Zfpl1 Ppp2r5b Rps6ka4 Dnajc4 Cox8a Naa40 Mark2 Gm25855 Gm25894 ENSMUSG00000108414 Polr2g Ttc9c Asrgl1 ENSMUSG00000024658 Rab3il1 Fads2 Syt7 Tmem109 Ms4a6b ENSMUSG00000100529 Patl1 Osbp
Tle4 Cemip2 Pabir1 Dock8 Pum3 Rfx3 Rcl1 Plgrkt Cd274 Sgms1 Atad1 Stambpl1 Gm47735 Exoc6 Fra10ac1 Ccnj Lcor Ubtd1 Zfyve27 Cutc Cox15 Chuk Bloc1s2 Gbf1 Nfkb2
Sufu Trim8 Nt5c2 Pcgf6 Pdcd11 Atp5mk Sfr1 ENSMUSG00000092966 Itprip Smndc1 ENSMUSG00000117768 Smc3 Gm50402 Dclre1a Nhlrc2 Fhip2a B230217O12Rik Eno4 Prpf18 Ankrd16 Fbh1 Rsu1 Gm13270 ENSMUSG00000086340 Dnajc1
Yme1l1 Mastl Tor4a Dpp7 Uap1l1 Sapcd2 Camsap1 Ubac1 ENSMUSG00000085545 Gpsm1 Sec16a Agpat2 Snora17 Snhg7os Surf4 Stkld1 Vav2 Brd3 Tsc1 Rapgef1 Slc27a4 Endog Kyat1 Nup188 Dolk
Mir3089 BC005624 Usp20 Pomt1 ENSMUSG00000086216 St6galnac4 Tor2a Ttc16 Ptrh1 Lrsam1 Rpl12 Slc2a8 Angptl2 Mapkap1 Rabepk Rc3h2 Crb2 Arpc5l Nmi Rif1 Stam2 Marchf7 Cers6 Ssb Hat1
Sp3os Mtx2 Hnrnpa3 Gm24574 Itprid2 Nckap1 Clp1 Mtch2 Celf1 Acp2 ENSMUSG00000086206 Prdm11 Ttc17 2810002D19Rik Eif3m Rcn1 Lin7c Slc12a6 ENSMUSG00000096764 Dph6 Gm13972 Eif2ak4 Rpusd2 Mapkbp1 Haus2
Lrrc57 AV039307 Ttbk2 Ubr1 Tmem62 ENSMUSG00000105465 Mapda Lcmt2 Map1a Golm2 Gm14019 Cep152 Shc4 Eid1 Cops2 Galk2 Gabpb1 ENSMUSG00000098024 Ap4e1 Itpripl1 Snrnp200 1810024B03Rik Ciao1 Tmem127 Nphp1
Mtln Slc20a1 Gm56350 Snord110 Ndufaf5 Esf1 Smim26 Dtd1 Slc24a3 Xrn2 Nxt1 Fkbp1a ENSMUSG00000087433 Fam110a Tcf15 Csnk2a1 Kif3b Asxl1 2500004C02Rik Commd7 Mapre1 Ahcy ENSMUSG00000109877 Dynlrb1 Map1lc3a
Spag4 Cnbd2 Scand1 Ndrg3 Zhx3 Mybl2 Pkig Ywhab Sys1 Gm14302 Gm20458 Pigt Dnttip1 Wfdc3 Pcif1 Znfx1 Zfas1 Gm25878 ENSMUSG00000098430 ENSMUSG00000085914 Gm20431 Peds1 Zfp217 Pfdn4 Gm16796
Rtf2 LOC118568483 Rab22a Ppp4r1l-ps Stx16 Prelid3b Zfp512b Polr3k Impa1 Hltf Fndc3b Tnik Pik3ca Mfn1 Ankrd50 Gm16114 Plk4 Jade1 ENSMUSG00000103843 Supt20 Exosc8 Alg5 Tsc22d2 Siah2 4930593A02Rik
Mbnl1 Mfsd1 Nmd3 Ppid Mnd1 Gatb ENSMUSG00000085527 Dclk2 Naxe Gba1 Krtcap2 Trim46 Efna4 ENSMUSG00000097004 Il6ra Gm42809 Hax1 Gm19710 Ilf2 Snapin Zfp687 ENSMUSG00000085956 Mindy1 Mcl1 Rprd2
Gm42743 H2bc18 Gm20628 Gphr Gja5 Nras Magi3 Dram2 Cept1 Lrif1 Kcna3 Gnai3 Amigo1 Wdr47 Prpf38b Dnttip2 Camk2d Ank2 Lef1 Lamtor3 Gm43689 Dapp1 Trmt10a Mttp Gbp7
Pkn2 9530052C20Rik Gm43646 Bcl10 Ctbs Cryz Tyw3 Zranb2 ENSMUSG00000105834 Lrrc40 Gm43362 Lyn Sdcbp Gdf6 Cfap418 ENSMUSG00000106355 Trp53inp1 Ints8 Pip4p2 Tmem64 Nbn Ttpa Mdn1 Rngtt Gm11934
Topors Fam219a Dnai1 Rpp25l Dctn3 Sigmar1 Galt Dnajb5 Vcp Rnf38 Tomm5 Xpa Trim14 Gm16731 Tex10 Zfp189 Mrpl50 Tmem245 Ecpas Gng10 Susd1 Hsdl2 E130308A19Rik Prpf4 Cdc26
Atp6v1g1 Astn2 Haus6 Klhl9 Gm26566 Mtap Elavl2 Gm12668 Tusc1 Tm2d1 ENSMUSG00000088548 Scp2 Cdkn2c Spata6 Mast2 Gpbp1l1 Hectd3 Tmem53 Armh1 Ppcs Zmynd12 Nfyc Exo5 Gm12915 Zc3h12a
Thrap3 Map7d1 Sfpq Zmym1 Tmem35b Trim62 Ak2 Kpna6 Tmem39b Pef1 ENSMUSG00000084869 ENSMUSG00000070717 ENSMUSG00000077323 Gm28872 Snora16a Snhg12 ENSMUSG00000105911 Snora73a Snhg3 Map3k6 Gpatch3 Rps6ka1 Fuca1 Lypla2 Id3
Kdm1a Sh2d5 Mul1 Rcc2 Atp13a2 Necap2 Ddi2 Srm Tardbp Pex14 Dffa Ctnnbip1 Rere Vamp3 A430005L14Rik Lrrc47 Ski Faap20 Nadk Atad3a Atad3aos Mrpl20 Mxra8 Mxra8os Ints11
Cptp Tnfrsf18 9430015G10Rik AW011738 Pex1 Rbm48 Gatad1 Akap9 Dbf4 Slc25a40 Crot ENSMUSG00000099209 Gm37153 Ptpn12 Armc10 Fbxl13 Napepld Orc5 6030443J06Rik 5031425E22Rik Snhg26 Kcnh2 Lmbr1 ENSMUSG00000097561 Tyms
Selenoi Mapre3 Ppm1g Ift172 Zfp512 ENSMUSG00000106950 Mrpl33 Rbks Babam2 Depdc5 Fam53a ENSMUSG00000097271 Poln Haus3 Sh3bp2 Slc75a1 Htt Lrpap1 Trmt44 Gm42936 Zbtb49 Lyar Fbxl5 Tapt1 Gm42984
Med28 Dhx15 9230114K14Rik Sod3 Zcchc4 Rbpj ENSMUSG00000093780 Ugdh Slc10a4-ps Slain2 ENSMUSG00000052154 Dcun1d4 Tmem165 Gm7467 Cep135 Grsf1 Dck Parm1 Sdad1 Ccng2 Cnot6l Antxr2 ENSMUSG00000089809 Lrrc8d Glmn
Rpap2 Pcgf3 Fgfrl1 Gtpbp6 Pitpnb ENSMUSG00000099219 Gm27680 Tfip11 Ficd Rnf10 Hectd4 Anapc7 4932422M17Rik AI480526 Setd1b Denr Ccdc62 Mphosph9 Mtrfr Cdk2ap1 Rilpl2 Snrnp35 Gtf2h3 Eif2b1 Ccdc92
Zfp664 Ubc Gm10382 Slc15a4 Rimbp2 Sfswap ENSMUSG00000104873 Gusb Kctd7 Castor2 Gm15627 Gtf2ird2 Clip2 Gm42884 Stx1a Bcl7b Nsun5 Rasa4 Ift22 Trim56 Srrt ENSMUSG00000029720 Fbxo24 Lrch4 Ppp1r35
Zkscan1 Zfp157 Dnaaf5 ENSMUSG00000086873 Zfand2a Ttyh3 Spdye4b Rbak Zdhhc4 ENSMUSG00000089889 Ccz1 ENSMUSG00000093856 Bri3 Baiap2l1 Dmrt1i Zkscan5 Usp12 ENSMUSG00000104845 Mtif3 Katnal1 Sem1 Tmem168 Capza2 St7 Wasl
Impdh1 Atp6v1f Smkr-ps Ube2h 1700095J07Rik Klhdc10 Bpgm Luc7l2 Kdm7a Gm49041 Mkrn1 Gm10244 Ssbp1 Zfp786 ENSMUSG00000092928 Ccdc126 Ggct Kbtbd2 ENSMUSG00000108080 Nt5c3 Vmn1r4 Ppm1k Herc6 Tigd2 Smarcad1
Rpia Rnf103 St3gal5 Retsat Elmod3 Kcmf1 Tmsb10 Pole4 Tprkb Nat8f1 Pcbp1 1600020E01Rik Gmcl1 Gm44036 Gfpt1 Hmces Gm26636 Rab7 Sec61a1 Gm44430 Abtb1 Iqsec1 Slc6a6 Uba3 Foxp1
Rybp Sumf1 Srgap3 Gm44081 Setd5 Mtmr14 Rpusd3 Vhl Tatdn2 Tamm41 Mkrn2 Zfand4 Gm44103 Zfp422 Cxcl12 Lrtm2 Adipor2 Kdm5a Bcl2l13 Usp18 Apobec1 Gm5112 Cdca3 Usp5 Zfp384
Ndufa9 ENSMUSG00000056771 Clec12a Smim10l1 Plekha5 C2cd5 Tm7sf3 Med21 Mrps35 Leng9 Ppp1r12c Kmt5c Zfp628 Zfp583 Zfp606 Zfp128 Zscan22 Zbtb45 Nop53 ENSMUSG00000093249 Meis3 Dhx34 Ccdc9 Slc1a5 Gsk3a
Pafah1b3 Bckdha Exosc5 B9d2 Rab4b Itpkc Blvrb Pld3 2310022A10Rik Akt2 Fcgbpl1 Sirt2 Nfkbib Hnrnpl Zfp82 Nfkbid Mir3569 Garre1 Cebpg ENSMUSG00000108333 Ankrd27 Dpy19l3 Zfp507 E130304I02Rik Uri1
Zfp715 1700028J19Rik 2410002F23Rik Gm28496 Vrk3 Zfp473 Med25 Rpl13a Pih1d1 Aldh16a1 Cd37 Snrnp70 Plekha4 Ppp1r15a Saal1 Gtf2h1 Hps5 Tmem86a Gm45474 Tubgcp5 Ube3a Tm2d3 Snrpa1 Akap13 Ticrr
Pex11a Wdr93 Ap3s2 ENSMUSG00000097699 Ttll13 Prc1 3110040N11Rik Gm45845 Gm45016 Btbd1 Efl1 Saxo2 Il16 Tlnrd1 Zfand6 2610206C17Rik Tmem135 Gm44995 Eed E230029C05Rik Picalm 2310010J17Rik Pcf11 Ddias Rps3
Snord15a Arrb1 Pgm2l1 Gm34821 Ucp2 Coa4 Mrpl48 Relt Arhgef17 Fchsd2 Lrrc51 Numa1 Nup98 Fhip1b Gm45885 Wee1 Pde3b 4933406I18Rik Coq7 Slc68a2 Cdr2 Mettl9 ENSMUSG00000053358 Aldoa Zfp553
Sephs2 Gm44729 Zfp747 Zfp764l1 Orai3 Bckdk Armc5 Zfp696 Sec23ip Gm44672 Ate1 Bub3 Abraxas2 Lrrc27 Stk32c Gm45328 Gm45785 Rassf7 Gatd1 Pidd1 Polr2l Ap2a2 Ctsd Dhcr7 Stxbp2
Rasa3 Coprs Erich1 ENSMUSG00000074461 Gm21769 Gpat4 ENSMUSG00000103925 Adam9 Tm2d2 Lsm1 Bag4 Fnta Erlin2 Pofut3 Leprotl1 Eri1 Ufsp2 Cfap96 Lrp2bp Casp3 Primpol Psd3 Zfp964 Atp13a1 Sugp1
Mau2 Nr2c2ap Tmem161a Slc25a42 Upf1 Ell Pgpep1 Jund ENSMUSG00000080058 Ccdc124 Babam1 Dda1 Zfp882 Hsh2d Med26 Smim7 Nwd1 Sin3b Hmgxb4 Gm45406 Arhgap10 ENSMUSG00000097882 Scoc Adgrl1 Il27ra
Gm26887 Rad23a Calr ENSMUSG00000087685 Mast1 Junb Fbxw9 A230103J11Rik Vps35 Orc6 Gpt2 Neto2 Mir8109 Cyld Cpne2 Pdp2 Phaf1 E2f4 Fhod1 Thap11 Pskh1 Slc12a4 Vac14 St3gal2 Ddx19a
Bcar1 Nudt7 Atmin Cox4i1 Emc8 Gm27021 Mthfsd Trappc2l Galns Chmp1a Spata33 Def8 Drc4 Galnt2 2310022B05Rik Tsnax Sipa1l2 Kbtbd3 Aasdhppt Dcun1d5 Dync2h1 Birc2 Sesn3 Smco4 Zfp317
Eif3g Cdc37 Keap1 Slc44a2 Gm39302 Kank2 Plppr2 Prkcsh Odad3 ENSMUSG00000111673 Aplp2 Nfrkb Chek1 Ccdc15 Nrgn Ubash3b Arcn1 Mpzl3 Gm48840 Pcsk7 Rnf214 Rexo2 Gm5617 Rbm7 Fdx1
Cul5 Gm16124 Elmod1 Skic8 Psma4 AY074887 Etfa Cspg4 Cimap1c Ptpn9 Neil1 Ppcdc Ulk3 Clk3 Stoml1 Rplp1 ENSMUSG00000088986 ENSMUSG00000111232 ENSMUSG00000094201 Aagab Iqch Rpl4 Zwilch Ints14 Clpx
Mtfmt Plekho2 Herc1 Vps13c Myo1e 4930509E16Rik Prtg Gm37611 Plod2 B430319G15Rik Rnf7 Slc25a36 Cep70 Gm38327 Srprb Topbp1 Aste1 Nek11 Pik3r4 Tex264 Uba7 Gmppb Apeh Usp19 Dalrd3
Prkar2a Pfkfb4 Gm38004 Trex1 ENSMUSG00000025646 Map4 Ccdc12 Clasp2 4930520O04Rik Cmtm6 Cmtm7 Gpd1l Xylb Acvr2b Exog 4930516B21Rik ENSMUSG00000111639 Nktr Pomgnt2 ENSMUSG00000111873 Abhd5 Tcaim Limd1 Pim2 Hdac6
Ebp Med14 Gm14634 Zfp182 Wdr44 Rpl39 Nkap Utp14a Bcorl1 Zfp280c Phf6 Hprt1 Bcap31 Abcd1 Irak1 Mir718 Mir5132 Rpl10 Tafazzin Dnase1l1 Ikbkg G6pdx Zfx Abcb7 Acsl4
